# MP_DECREASED_SENSORY_NEURON_NUMBER

Organism: Mus musculus
Source: MSigDB 2026.2.Mm, Mammalian Phenotype Ontology

fewer than normal numbers of cells that innervate an effector (muscle or glandular) tissue and are responsible for transmission of sensory impulses

Members (183):
Hr, Nxnl2, Cdh23, Cnga3, Slc12a2, Vldlr, Slc17a8, Tyr, Nxnl1, Mef2d, Six1, Rp1l1, Ntrk3, Rpgr, Ush2a, Cldn9, Gsdme, Guca1a, Slc26a4, Ptf1a, Mif, Fasl, Syne2, Ap1g1, Mitf,
Otx2, Rho, Ncam1, Sema4a, Opa1, Pde6g, E2f1, Ush1g, Bcar3, Prdm12, Fos, Cngb3, Ndp, Pde6d, Lamb2, Cngb1, Clcc1, Rd3, Slc25a46, Myo15a, Pou4f3, Srrm4, Map3k1, Atp2b2, Cx3cr1,
Tmem43, Stra6, Atp8a2, Sox2, Mertk, Slc1a1, Sod1, Rlbp1, Chd7, Impg2, Nmnat2, Cox14, Bbs2, Sdccag8, Hgf, Hoxa2, Igfbp3, Epor, Entpd3, Ldhb, Slc7a14, Nrl, C1qtnf5, Hoxb1, Gdf15,
Bhlhe22, Opa3, Mirc35hg, Crmp1, Alg10, Kcnq1, Rp1, Mtnr1a, Atxn7, Carns1, Slc1a3, Asrgl1, Wdr81, Pou4f2, Prph2, Crx, Smoc1, Ubb, Rp2, Slc26a5, Gucy2e, Cfap418, Bsg, Hmx3, Bdnf,
Kcnv2, Ntf3, Aipl1, Nptn, Mir124a-1, Nrg1, Cdc14a, Ptpn6, Fgfr1, Pde6b, Thrb, Clrn1, Crb1, Agtpbp1, Kcne1, Atp6v1b1, Clcn3, Myo3a, Prom1, Pxdn, Rtbdn, Pdgfrb, Gfi1, Acan, Oat,
Tshr, Tmprss3, Gdf11, Lama2, Igf1r, Col11a1, Epg5, Mir124a-1hg, Usp45, Mir96, Barhl2, Cacna1f, Adrb2, Atf2, Bcl2, Gucy1a1, Rs1, Slc12a7, Fgf20, Atoh7, Cachd1, Atoh1, Chm, Ppt1, Pax2,
Cys1, Klc2, Pde6a, Jag1, Trim2, Pomgnt1, Tulp1, Ntrk1, Myo6, Myo7a, Pde6c, Prdm13, Slc44a2, Tlcd3b, Ntrk2, Whrn, Gal, Heyl, Ntf5, Slc4a7, Cdkn2d, Nr1h2, Cln3, Gas2, Eya1,
Rorb, Rpl24, Tub, Foxn4, Serpinf1, Naglu, Cerkl, Yap1

Exact source: MP:0000966
